Organism: Mus musculus
Source: Alliance of Genome Resources disease annotations
Evidence codes: IEA electronic annotation

Associated genes (3):
- Sh2b3 (SH2B adaptor protein 3): implicated via orthology, IEA based on Lnk (Dme)
- Sh2b1 (SH2B adaptor protein 1): implicated via orthology, IEA based on Lnk (Dme)
- Sh2b2 (SH2B adaptor protein 2): implicated via orthology, IEA based on Lnk (Dme)

Disease: chromosome 16p11.2 deletion syndrome, 220-kb
A chromosomal deletion syndrome that is characterized by developmental delay, mild intellectual disability and autism spectrum disorder and that has material basis in a partial deletion of the short arm of chromosome 16, specifically a deletion of a 220-kb region on chromosome 16p11.2 (chr16:28.73-28.95 Mb) encompassing approximately 9 genes, including the SH2B1 gene.
Identifier: DOID:0060398
Synonyms: chromosome 16p11.2 deletion syndrome; distal 16p11.2 microdeletion syndrome
Parent terms: is a chromosomal deletion syndrome
